Organism: Mus musculus
Source: DoRothEA
Confidence scale: A (highest, curated) to E (lowest, predicted from motifs or co-expression)

Confidence A, positive mode of regulation (13):
- Adora2a (adenosine A2a receptor)
- Bhlhe40 (basic helix-loop-helix family, member e40)
- Ca9 (carbonic anhydrase 9)
- Egln3 (egl-9 family hypoxia-inducible factor 3)
- Epo (erythropoietin)
- Flt1 (FMS-like tyrosine kinase 1)
- Pdgfb (platelet derived growth factor subunit B)
- Pou5f1 (POU domain, class 5, transcription factor 1)
- Serpine1 (serine (or cysteine) peptidase inhibitor, clade E, member 1)
- Slc11a2 (solute carrier family 11 (proton-coupled divalent metal ion transporters), member 2)
- Sphk1 (sphingosine kinase 1)
- Tert (telomerase reverse transcriptase)
- Vegfa (vascular endothelial growth factor A)

Transcription factor: Epas1 (endothelial PAS domain protein 1)
